ZNF330
Homo sapiens, miEAA, miRTarBase mature

microRNAs (15):
- hsa-miR-1976
- hsa-miR-3183
- hsa-miR-342-3p
- hsa-miR-3680-5p
- hsa-miR-370-3p
- hsa-miR-377-3p
- hsa-miR-4268
- hsa-miR-4448
- hsa-miR-4723-3p
- hsa-miR-483-3p
- hsa-miR-6769b-3p
- hsa-miR-6772-3p
- hsa-miR-6893-3p
- hsa-miR-7111-3p
- hsa-miR-877-3p
